# FAF1

Organism: Homo sapiens
Source: miEAA, miRTarBase mature

microRNAs (6):
- hsa-miR-146a-5p
- hsa-miR-193b-3p
- hsa-miR-24-3p
- hsa-miR-26b-5p
- hsa-miR-484
- hsa-miR-92a-3p
